Stress Ulcer
Homo sapiens, Harmonizome dataset DisGeNET Gene-Disease Associations

Link: https://www.disgenet.org/browser/0/1/0/C2741638
Set type: disease
Association: gene-disease associations curated from genetic association studies
Measurement: genetic association by data aggregation from genome-wide association and other genetic association studies

Genes (14):
AHSA1, AIMP2, CRK, EDN1, GORASP1, GRAP2, MAPK1, MAPK14, POLDIP2, RELA, RNF19A, SYT1, TNF, WNK1
